Organism: Homo sapiens
Source: GenCC gene-disease validity submissions

Genes (1):
- EPO (erythropoietin): limited (autosomal dominant, Ambry Genetics); strong (autosomal dominant, Genomics England PanelApp); strong (autosomal dominant, Labcorp Genetics (formerly Invitae)) PMID:27651169 PMID:29514032; strong (autosomal dominant, PanelApp Australia) PMID:25985138 PMID:27651169

Disease: erythrocytosis, familial, 5
Identifier: MONDO:0033483
